Gene list: scoliosis
Species: Homo sapiens
Database: Harmonizome dataset GAD Gene-Disease Associations
Description: An appreciable lateral deviation in the normally straight vertical line of the spine. (Dorland, 27th ed) (Experimental Factor Ontology, EFO_0004273)
Set type: disease
Association: gene-disease associations curated from genetic association studies
Measurement: genetic association by data aggregation from genome-wide association and other genetic association studies

Genes (25):
AANAT CHD7 GHR DPP9 PAX1 MTNR1B VDR FBN3 SNTG1 MATN1 MTNR1A HTR1A TBX6 CALM1 GPR50 ESR2 IGF1 MMP3 TPH1 GH1 TIMP2 SLC26A2 ESR1 SIM2 HTR1B
